Organism: Rattus norvegicus
Source: Rat Genome Database disease ontology annotations
Evidence codes: IEP expression pattern

Genes annotated directly (1):
- Gpt (glutamic--pyruvic transaminase): treatment, IEP PMID:28921207

Disease: Halothane Hepatitis
Identifier: DOID:9003018
Parent terms: is a Chemical and Drug Induced Liver Injury
